M15.48
Homo sapiens, BloodGen3 blood transcription modules

Module aggregate: A3
Method: co-expression across 16 blood transcriptome conditions

Genes (27):
AASDH, ANKRD36B, CAPS, CDC14A, CYLD, ENO3, HMBOX1, LOC158160, LOC286208, LOC729446, HS.194225, MED1, MRPS25, NFATC2IP, NUP107, OTUD4, PIGM, SUN1, SYNJ2BP, TAF2, TIA1, TUT4, USPL1, VENTX, ZBTB20,
ZNF160, ZNF773
